Cell type: Recent bone marrow B-cell emigrant(RBE), Blood
Species: Homo sapiens
Database: CellMarker 2.0
Papers: Immunological Evaluation of Patients Affected with Jacobsen Syndrome Reveals Profound Not Age-Related Lymphocyte Alterations. Journal of clinical immunology 2021 (PMID 34802108)
Tissue: Blood
Condition: normal

Marker genes (2):
- CD38 (CD38 molecule): experiment (PMID 34802108)
- MME (membrane metalloendopeptidase): reported as CD10; experiment (PMID 34802108)
